# embryonic ocular segment

Organism: Drosophila melanogaster
Source: Alliance of Genome Resources curated wild-type expression

Any ocular segment of the embryo.

Genes expressed here (15):
- ey (eyeless): (embryonic stage 9, RNA in situ) PMID:12835380; (embryonic stage 9, immunohistochemistry) PMID:12835380; 2 more
- oc (ocelliless): (embryonic stage 9, immunohistochemistry) PMID:12835380; (embryonic stage 10, immunohistochemistry) PMID:12835380; 1 more
- apt (apontic): (embryonic stage 9, RNA in situ) PMID:9310327; (embryonic stage 10, RNA in situ) PMID:9310327
- vnd (ventral nervous system defective): (embryonic stage 9, immunohistochemistry) PMID:12835379; (embryonic stage 10, immunohistochemistry) PMID:12835379; 1 more
- toy (twin of eyeless): (embryonic stage 9, immunohistochemistry) PMID:12835380; (embryonic stage 10, immunohistochemistry) PMID:12835380; 4 more
- ind (intermediate neuroblasts defective): (embryonic stage 10, RNA in situ) PMID:12835379; (embryonic stage 11, RNA in situ) PMID:12835379; 1 more
- hkb (huckebein): (embryonic stage 9, in situ reporter) PMID:12835380; (embryonic stage 10, in situ reporter) PMID:12835380; 3 more
- slp1 (sloppy paired 1): (embryonic stage 10, immunohistochemistry) PMID:12835380; (embryonic stage 11, immunohistochemistry) PMID:12835380; 1 more
- ems (empty spiracles): (embryonic stage 10, immunohistochemistry) PMID:11731230
- dac (dachshund): (embryonic stage 10, immunohistochemistry) PMID:12835380; (embryonic stage 11, immunohistochemistry) PMID:12835380; 1 more
- ato (atonal): (embryonic stage 10, immunohistochemistry) PMID:12835378; (embryonic stage 8, immunohistochemistry) PMID:12835378; 1 more
- gsb (gooseberry): (embryonic stage 11, immunohistochemistry) PMID:12835379; (early extended germ band stage, immunohistochemistry) PMID:12835379; 3 more
- hh (hedgehog): (embryonic stage 11, in situ reporter) PMID:12835379; (embryonic stage 9, in situ reporter) PMID:12835379; 1 more
- en (engrailed): (embryonic stage 11, RNA in situ) PMID:22541432; (embryonic stage 10, RNA in situ) PMID:22541432
- Gmap (Golgi microtubule-associated protein): (embryonic stage 9, RNA in situ) PMID:16904228; (embryonic stage 7, RNA in situ) PMID:16904228; 2 more

Identifier: FBbt:00000156
Parent terms: is a ocular segment; is a embryonic procephalic segment
